Organism: Homo sapiens
Source: Enrichr library GO Biological Process 2026
Set type: genes annotated to a Gene Ontology biological process
Resource: http://www.geneontology.org/

Genes (12):
SLIT2, NBL1, GREM1, SLAMF8, CCN3, MIF, C5, STAP1, DUSP1, DDT, PADI2, RIN3

Gene set: Negative Regulation of Leukocyte Chemotaxis (GO:0002689)
